# bag6

Organism: Homo sapiens
Source: Harmonizome dataset GeneRIF Biological Term Annotations
Set type: biological term
Association: gene-biological term associations from literature-supported statements describing functions of genes
Measurement: association by literature curation

BCL2-associated athanogene 6. This gene was first characterized as part of a cluster of genes located within the human major histocompatibility complex class III region. This gene encodes a nuclear protein that is cleaved by caspase 3 and is implicated in the control of apoptosis. In addition, the protein forms a complex with E1A binding protein p300 and is required for the acetylation of p53 in response to DNA damage. Multiple transcript variants encoding different isoforms have been found for this gene. [provided by RefSeq, Jul 2008] (NCBI Entrez Gene Database, 7917)

Genes (6):
GET4 BAG6 NCR3 UBL4A RNF126 TENT5A
